Gene set: SALL4
Species: Homo sapiens
Database: Enrichr library Transcription Factor PPIs
Set type: proteins that physically interact with the named protein or belong to its complex

Genes (53):
ACTL6A, ARID1A, BEND3, CHD4, CTBP2, CXXC5, DPF2, ELAVL1, ESRRB, EWSR1, FOXE3, GATAD2A, GATAD2B, GRHL2, HDAC1, HDAC2, HOXC4, KIF5A, KLF5, L1TD1, MBD2, MBD3, MTA1, MTA2, MTA3,
NACC1, NANOG, NR0B1, NRBP1, NSD2, PHACTR2, POU5F1, RBBP4, RBBP7, RNF2, RUVBL2, SALL1, SALL2, SALL3, SET, SMARCA4, SMARCB1, SMARCC1, SMARCD1, SUMO1, SUMO2, TFCP2, TFCP2L1, UBC, USP9X,
VRTN, ZBTB2, ZNF143
